Disease: retinitis pigmentosa 71
Species: Xenopus tropicalis
Database: Alliance of Genome Resources disease annotations
Description: A retinitis pigmentosa that has material basis in mutation in the IFT172 gene on chromosome 2p23.
Identifier: DOID:0110363
Synonyms: RP71
Parent terms: is a autosomal recessive disease; is a retinitis pigmentosa
Evidence codes: IEA electronic annotation

Associated genes (1):
- ift172 (intraflagellar transport 172): implicated via orthology, IEA based on IFT172 (Hsa)
